Organism: Sus scrofa
Source: Gene Ontology annotations
Aspect: biological process
Evidence codes: IBA biological aspect of ancestor; IEA electronic annotation; ISS sequence or structural similarity

Genes annotated directly (5):
- BCL2L1 (BCL2 like 1): involved in, ISS
- CIDEA (cell death inducing DFFA like effector a): involved in, IEA
- DFFA (DNA fragmentation factor subunit alpha): involved in, IBA; IEA
- FZD3 (frizzled class receptor 3): involved in, IEA
- HSPD1 (heat shock protein family D (Hsp60) member 1): involved in, IEA

GO term: negative regulation of execution phase of apoptosis
Any process that stops, prevents or reduces the frequency, rate or extent of execution phase of apoptosis.
Identifier: GO:1900118
Synonyms: down regulation of execution phase of apoptosis; down-regulation of execution phase of apoptosis; downregulation of execution phase of apoptosis
Parent terms: is a negative regulation of apoptotic process; is a regulation of execution phase of apoptosis
Regulates: negatively regulates execution phase of apoptosis
